congenital myopathy 5
Homo sapiens, Alliance of Genome Resources disease annotations

A congenital myopathy that is characterized by the onset of muscle weakness in infancy manifest as neonatal hypotonia, delayed motor development, and often distal contractures and that has material basis in homozygous or compound heterozygous mutation in the gene encoding titin (TTN) on chromosome 2q31.

Identifier: DOID:0081341
Synonyms: CMYO5; CMYP5; Congenital Myopathy 5 with Cardiomyopathy; Early-Onset Myopathy with Fatal Cardiomyopathy; EOMFC; Salih Cmd
Parent terms: is a cardiomyopathy; is a autosomal recessive disease; is a congenital myopathy
Evidence codes: IAGP association of genotype and phenotype

Associated genes (1):
- TTN (titin): implicated, IAGP
